Gene set: U251 Mitochondria M2 30609389
Species: Homo sapiens
Database: Enrichr library SubCell BarCode
Set type: proteins located in a subcellular compartment
Resource: http://www.subcellbarcode.org/

Genes (329):
COX20, RMDN2, RHOT2, CCDC127, SMIM12, UQCRFS1, SCO1, ABCB8, OCIAD2, ACAD9, CHCHD6, COX18, SLC25A35, SLC30A9, MLLT11, SLC25A52, SLC25A12, MCU, MTCH2, SAXO6, MCUR1, SNPH, RHOT1, SLC25A1, ROMO1,
SLC25A25, GTPBP6, SLC25A15, NDUFS7, AKIP1, SAMM50, SERAC1, SYNJ2BP, TOMM22, NDUFV1, NDUFC1, MTARC2, NDUFB3, SLC25A43, SFXN3, USP30, MKKS, NDUFC2, NDUFAF1, VDAC1, ATP5PB, TIMM44, ATP5ME, PHB1, NDUFA9,
COXFA4, NDUFB1, DMAC2, MISO1, CHDH, FAM162A, CARD19, TIMM29, CEP57, GDAP1, UQCRQ, ATP5F1EP2, SLC25A36, ARC, SLC25A40, COA3, NDUFA8, AGK, DNAJC19, ATP5F1D, MYO19, APOO, TMEM126A, BNIP3, ATP5F1C,
TIMM22, UQCRH, APOOL, GHITM, CEP85L, NDUFS3, HADHA, TIMM17B, SLC25A6, UQCC6, MIMS1, UQCRB, CHCHD1, SURF1, STOML2, TIMM50, PISD, BMP10, NDUFV2, COX5B, TIMM9, ADCK1, GPAM, FBXL4, BAK1,
KMO, OMA1, HCCS, NDUFB11, TIMM10, NDUFS2, MIGA1, NDUFAF2, NDUFS5, PPP1R9A, GK, COX6B1, IFI27L2, MAVS, NDUFB8, SLC25A16, CISD1, POC1B, CCDC90B, PHB2, CCSAP, MPC1, CRLS1, SFXN4, SETD9,
NDUFB10, UQCRC2, DNAJA3, COX11, RMDN3, MFF, IMMP2L, SLC25A24, FIS1, SLC25A29, SDHB, ZDHHC14, PET117, HYLS1, TOMM70, DHODH, NECTIN1, NDUFS8, EXOG, ATP5MK, UQCC5, NDUFA5, GPD2, COX5A, ARMCX3,
SLC25A44, CYB5R1, TMEM186, NDUFS4, PDF, MUL1, PET100, NNT, ATAD1, MFN1, NDUFAF3, TOMM40L, ATP5F1A, MTFR1L, TSPO, COX6C, ATAD3B, COX16, UQCRC1, MTFR2, ETFDH, NDUFB9, MICU2, NDUFA13, BCL2L13,
ATAD3A, COX14, MCUB, NDUFA3, SLC25A11, TIMM21, DMAC2L, CEP63, PLGRKT, PTPMT1, MTNAP1, RDH13, PLTP, DNAJC30, MTX3, ADCK5, NDUFS1, ANTKMT, ECSIT, UQCC1, MTX2, TMEM65, CCDC51, UQCR10, CEBPZOS,
NOS1AP, COX7B, OPA1, FUNDC2, CHCHD3, ADCK2, MICOS13, NDUFA6, ABCB10, TMEM14B, ATP5MG, SLC25A28, CMC2, CEP128, NDUFA12, COA1, SFXN1, SQOR, EXD2, LETMD1, MARCHF5, CYC1, IMMT, PARL, KIAA1191,
TMEM126B, DNAJC11, SLC25A10, ARMC10, HADHB, TMEM11, FAXC, CNTROB, MT-CO2, TOMM20, BDH1, TMEM70, COX15, YME1L1, TRABD, ATP5PF, MIIP, SLC25A22, MT-CO3, NDUFV3, NDUFB5, NDUFAF6, EFHD1, SOD2, FOXRED1,
ABCB7, NDUFA2, PNKD, OXA1L, HAX1, NDUFAF4, SLC25A46, COQ2, VOPP1, DTNB, TMEM177, AFG3L2, RMND1, SLC25A42, HSDL1, NDUFB6, NDUFB4, VDAC2, NDUFA10, VDAC3, UQCC3, ATP5PO, MGST3, NDUFB7, COMTD1,
TMEM160, TIMMDC1, SLC25A30, MFN2, PGAM5, NDUFS6, COX7C, MRS2, ODF2, ATP5F1B, MTFR1, SDHA, CEP57L1, AGPAT5, SFXN2, MT-ND2, TMEM242, COX7A2, OCIAD1, DMD, COX10, COX4I1, SLC25A3, TOMM5, NT5C3A,
MICU3, BAD, UQCC4, SLC25A5, GTPBP8, NDUFA11, HIGD2A, CYP27A1, NLRX1, AKAP1, MTCH1, TDRKH, CEND1, TMEM141, SLC25A14, BCS1L, MTX1, ATP5PD, COX7A2L, MT-CO1, MT-ND3, TOMM40, MICU1, MAIP1, LETM1,
SLC25A13, SPG7, SLC25A19, AIFM1
